Xanthelasma
Homo sapiens, Human Phenotype Ontology gene annotations

The presence of xanthomata in the skin of the eyelid.

Identifier: HP:0001114
Synonyms: Fatty deposits in skin around the eyes; Fatty deposits on eyelids; Xanthelasma palpebrarum; Xanthoma
Parent terms: is a Xanthomatosis; is a Nodular changes affecting the eyelids

Genes with this phenotype in their diseases (27):
- LDLR (low density lipoprotein receptor): hypercholesterolemia, familial, 1 (OMIM:143890)
- SPIB (Spi-B transcription factor): Primary biliary cholangitis (ORPHA:186, frequent)
- TNPO3 (transportin 3): Primary biliary cholangitis (ORPHA:186, frequent)
- TTPA (alpha tocopherol transfer protein): familial isolated deficiency of vitamin E (OMIM:277460)
- IL12RB1 (interleukin 12 receptor subunit beta 1): Primary biliary cholangitis (ORPHA:186, frequent)
- LPL (lipoprotein lipase): hyperlipidemia, familial combined, LPL related (OMIM:144250, occasional)
- EPHX2 (epoxide hydrolase 2): hypercholesterolemia, familial, 1 (OMIM:143890)
- POU2AF1 (POU class 2 homeobox associating factor 1): Primary biliary cholangitis (ORPHA:186, frequent)
- SLC37A4 (solute carrier family 37 member 4): glycogen storage disease Ib (OMIM:232220); glycogen storage disease Ib (OMIM:232240); Glycogen storage disease due to glucose-6-phosphatase deficiency type Ib (ORPHA:79259, occasional)
- ABCG8 (ATP binding cassette subfamily G member 8): sitosterolemia 1 (OMIM:210250, 1/1)
- PDGFRB (platelet derived growth factor receptor beta): skeletal overgrowth-craniofacial dysmorphism-hyperelastic skin-white matter lesions syndrome (OMIM:616592, 1/2)
- IL12A (interleukin 12A): Primary biliary cholangitis (ORPHA:186, frequent)
- PCSK9 (proprotein convertase subtilisin/kexin type 9): hypercholesterolemia, autosomal dominant, 3 (OMIM:603776)
- APOA2 (apolipoprotein A2): hypercholesterolemia, familial, 1 (OMIM:143890)
- G6PC1 (glucose-6-phosphatase catalytic subunit 1): glycogen storage disease due to glucose-6-phosphatase deficiency type IA (OMIM:232200)
- IRF5 (interferon regulatory factor 5): Primary biliary cholangitis (ORPHA:186, frequent)
- PPP1R17 (protein phosphatase 1 regulatory subunit 17): hypercholesterolemia, familial, 1 (OMIM:143890)
- MMEL1 (membrane metalloendopeptidase like 1): Primary biliary cholangitis (ORPHA:186, frequent)
- CYP27A1 (cytochrome P450 family 27 subfamily A member 1): cerebrotendinous xanthomatosis (OMIM:213700)
- GHR (growth hormone receptor): hypercholesterolemia, familial, 1 (OMIM:143890)
- APOA1 (apolipoprotein A1): Apolipoprotein A-I deficiency (ORPHA:425, frequent)
- ABCA1 (ATP binding cassette subfamily A member 1): Apolipoprotein A-I deficiency (ORPHA:425, frequent)
- APOB (apolipoprotein B): hypercholesterolemia, autosomal dominant, type B (OMIM:144010)
- STAT3 (signal transducer and activator of transcription 3): Autosomal dominant hyper-IgE syndrome due to STAT3 deficiency (ORPHA:2314, frequent)
- APOE (apolipoprotein E): Dysbetalipoproteinemia (ORPHA:412, frequent)
- SPRED1 (sprouty related EVH1 domain containing 1): Legius syndrome (ORPHA:137605, very rare)
- TNFSF15 (TNF superfamily member 15): Primary biliary cholangitis (ORPHA:186, frequent)
